# GOBP_PROTEIN_LOCALIZATION_TO_CELL_CELL_JUNCTION

Organism: Homo sapiens
Source: MSigDB 2026.2.Hs, GO biological process

protein localization to cell-cell junction

Members (27):
SCRIB, TJP2, ACTG1, VCL, JAK1, HEPACAM, ANK3, CDH5, CTNND1, ZDHHC7, CGNL1, TJP1, DSG2, MPP7, ACTB, F11R, ILDR1, LSR, CTTN, DSP, TJP3, DSG3, FLNA, ARHGEF18, PECAM1,
PAK2, SPTBN4

Exact source: GO:0150105
